Organism: Drosophila melanogaster
Source: Alliance of Genome Resources disease annotations
Evidence codes: IEA electronic annotation

Associated genes (1):
- P5CS (Delta[1]-pyrroline-5-carboxylate synthase): implicated via orthology, IEA based on ALDH18A1 (Hsa)

Disease: autosomal dominant cutis laxa 3
An autosomal dominant cutis laxa characterized by thin skin with visible veins and wrinkles, cataract or corneal clouding, clenched fingers, pre- and postnatal growth retardation, moderate intellectual disability, and a combination of muscle hypotonia with brisk muscle reflexes that has material basis in heterozygous mutation in the ALDH18A1 gene on chromosome 10q24.
Identifier: DOID:0070131
Synonyms: ADCL3
Parent terms: is a autosomal dominant cutis laxa
